Organism: Homo sapiens
Source: Harmonizome dataset GO Biological Process Annotations
Set type: biological process
Association: gene-biological process associations from curated gene annotations
Measurement: association by literature curation

Genes (15):
- AGTR2 (angiotensin II receptor type 2)
- AKT1 (AKT serine/threonine kinase 1)
- APOE (apolipoprotein E)
- FCER2 (Fc epsilon receptor II)
- GCH1 (GTP cyclohydrolase 1)
- HIF1A (hypoxia inducible factor 1 subunit alpha)
- HTR2B (5-hydroxytryptamine receptor 2B)
- INS (insulin)
- KRAS (KRas proto-oncogene, GTPase)
- NOS1AP (nitric oxide synthase 1 adaptor protein)
- NPR3 (natriuretic peptide receptor 3)
- PTK2B (protein tyrosine kinase 2 beta)
- SCARB1 (scavenger receptor class B member 1)
- TERF2 (telomeric repeat binding factor 2)
- TERT (telomerase reverse transcriptase)

Gene list: positive regulation of nitric-oxide synthase activity
Any process that activates or increases the activity of the enzyme nitric-oxide synthase. (Gene Ontology, GO_0051000)
Link: http://amigo.geneontology.org/amigo/term/GO:0051000
